Organism: Homo sapiens
Source: Harmonizome dataset HMDB Metabolites of Enzymes
Set type: metabolite
Association: protein-metabolite associations by manual literature curation
Measurement: association by literature curation

Genes (34):
- APOA1 (apolipoprotein A1)
- APOA4 (apolipoprotein A4)
- APOA5 (apolipoprotein A5)
- APOB (apolipoprotein B)
- APOC3 (apolipoprotein C3)
- APOE (apolipoprotein E)
- CD36 (CD36 molecule (CD36 blood group))
- CEL (carboxyl ester lipase)
- CES1 (carboxylesterase 1)
- CETP (cholesteryl ester transfer protein)
- CPT1A (carnitine palmitoyltransferase 1A)
- CPT1B (carnitine palmitoyltransferase 1B)
- CPT2 (carnitine palmitoyltransferase 2)
- DGAT1 (diacylglycerol O-acyltransferase 1)
- DGAT2 (diacylglycerol O-acyltransferase 2)
- LIPA (lipase A, lysosomal acid type)
- LIPC (lipase C, hepatic type)
- LIPE (lipase E, hormone sensitive type)
- LIPF (lipase F, gastric type)
- LIPG (lipase G, endothelial type)
- LPL (lipoprotein lipase)
- MGLL (monoglyceride lipase)
- MOGAT1 (monoacylglycerol O-acyltransferase 1)
- MOGAT2 (monoacylglycerol O-acyltransferase 2)
- MOGAT3 (monoacylglycerol O-acyltransferase 3)
- MTTP (microsomal triglyceride transfer protein)
- P4HB (prolyl 4-hydroxylase subunit beta)
- PLB1 (phospholipase B1)
- PNLIP (pancreatic lipase)
- PNLIPRP1 (pancreatic lipase related protein 1)
- PNLIPRP2 (pancreatic lipase related protein 2 (gene/pseudogene))
- PNPLA3 (patatin like domain 3, 1-acylglycerol-3-phosphate O-acyltransferase)
- PNPLA4 (patatin like domain 4, phospholipase and triacylglycerol lipase)
- SLC27A1 (solute carrier family 27 member 1)

Gene set: TG(20:4(5Z,8Z,11Z,14Z)/o-18:0/22:4(7Z,10Z,13Z,16Z))
Link: http://www.hmdb.ca/metabolites/HMDB54333
